Phenotype: elongated vegetative cell with central constriction
Species: Schizosaccharomyces pombe
Database: PomBase single-locus phenotype annotations
Description: A cell morphology phenotype observed in the vegetative growth phase of the life cycle in which a cell is elongated and has an abnormal shape featuring a constriction at the center of the cell, corresponding to the cell division site. In some such cells, the diameter at the ends is much greater than in wild-type cells.
Identifier: FYPO:0005115
Synonyms: elongated cell with central constriction during vegetative growth; elongated swollen vegetative cell with constricted region at cell division site
Parent terms: is a elongated vegetative cell
Child terms with annotated genes: inviable elongated vegetative cell with central constriction (3)

Genes whose perturbation gives this phenotype (1):
- ace2 (DNA-binding transcription factor Ace2): ace2+ (wild_type, Overexpression, microscopy) PMID:16317047

Further genes annotated to more specific terms (3):
cdc3, cdc4, cdc8
